# N,N-dimethyl Sunitinib

Organism: Homo sapiens
Source: Probes & Drugs

Targets (6):
- FGFR1 (fibroblast growth factor receptor 1): biochemical pActivity 5.8
- KDR (kinase insert domain receptor): biochemical pActivity 6.7
- PRKAA1 (protein kinase AMP-activated catalytic subunit alpha 1): biochemical pActivity 6.87
- PDGFRB (platelet derived growth factor receptor beta): biochemical pActivity 9.3
- PDGFRA (platelet derived growth factor receptor alpha): cellular pActivity 7.41
- PRKAA2 (protein kinase AMP-activated catalytic subunit alpha 2): biochemical pActivity 7.3
